Organism: Bos taurus
Source: Gene Ontology annotations
Aspect: cellular component
Evidence codes: IBA biological aspect of ancestor; IEA electronic annotation

Genes annotated directly (2):
- RIOK1 (RIO kinase 1): part of, IBA; IEA
- RIOK2 (RIO kinase 2): part of, IBA; IEA

Genes annotated directly: part of, IEA (4):
- FTSJ3 (FtsJ RNA 2'-O-methyltransferase 3)
- RRP1 (ribosomal RNA processing 1)
- RRP1B (ribosomal RNA processing 1B)
- SLX9 (SLX9 ribosome biogenesis factor)

Genes annotated directly: part of, IBA (4):
- BYSL (bystin like)
- LTV1 (LTV1 ribosome biogenesis factor)
- NOB1 (NIN1 (RPN12) binding protein 1 homolog)
- RIOK3 (RIO kinase 3)

Further genes annotated to more specific terms (1):
- NOC4L (nucleolar complex associated 4 homolog)

GO term: preribosome, small subunit precursor
A preribosomal complex consisting of 20S pre-rRNA, ribosomal proteins including late-associating small subunit proteins, and associated proteins; a precursor of the eukaryotic cytoplasmic small ribosomal subunit.
Identifier: GO:0030688
Parent terms: is a preribosome
Child terms with annotated genes: Noc4p-Nop14p complex (1)
